Echovirus E19 2C
Homo sapiens, Enrichr library Virus-Host PPI P-HIPSTer 2020

Set type: human proteins that interact, or are predicted to interact, with a virus or viral protein
Resource: http://phipster.org/

Genes (46):
AFG2B, ANK2, ANKEF1, ANKRD52, ATM, BRCA1, CD55, CDKN2A, CLPB, CXADR, DYNC1H1, FANK1, FN1, GRB2, HSPA5, ILK, MCM7, MDN1, NFKB1, NOTCH4, OSBPL1A, PAICS, POTED, PSMC1, PSMC2,
PSMC4, PSMC5, PSMC6, RAD23B, SFN, SPG7, SRC, STAT1, STAT3, TAP2, TERF1, TERF2, TK1, UACA, VCP, YWHAB, YWHAE, YWHAG, YWHAH, YWHAQ, YWHAZ
